HOXC4 (homeobox C4)
Homo sapiens, ChEA3 tissue library, retina

Content: genes co-expressed with the factor in samples of this tissue

Co-expressed genes (300):
HOXB1 HOXB8 PHOX2A GPR50 PCDHB2 GPC3 POU3F4 NIFKP8 THRB AMBN OLIG1 OLIG3 TRPC5 HOXA1 TNXA CHRNA5 FOXA2 EPS8L3 RP11-561C5.1 SSTR2 CABP7 PCDHB16 RP11-746M1.2 DBX1 NPFFR2
NEUROD6 PPP1R17 RP11-88I21.1 NTS PCDHGB6 NXPH4 CACNG6 RPL18P11 GLRA4 FGB RP11-350D17.3 SUSD2 SERPINI2 RP11-290L1.6 AC090774.2 EIF2AK3 EGR2 KCNH6 IGFBPL1 GFY TMEM31 GSX1 KRTAP4-1 HMGN1P32 VXN
HOXC5 RP11-78F17.3 SSX19P GNG8 HOXA4 NPHS1 FGG PCDHA6 DLL3 SI SIM1 RP4-595K12.2 CHODL AFP RP11-156J23.1 RP11-344E13.1 POM121L9P RP11-83M16.4 IFT57 UGT2A3 LHX5 CLCA1 LMAN1 FABP1 ISX
GDPD1 APOA4 SOX21 HOXB9 STRADB OLFM4 ELOCP20 P2RX2 DUXAP11 AC009336.19 ACTRT2 PRKCG DPP10 RP1-188K17.2 PHF21B MCC TEX14 CCKBR LBX1 RP11-640I15.2 KIF12 GRK3 AF196972.4 ISOC1 TBX10
NTF3 RERG SERAC1 CRIP1P1 ZNF702P EPHA7 DNAJB3P EVX2 RP1-73A14.2 ELAPOR2 GNAI3 FOXG1 SMN1 APOBEC1 CH17-8C20.5 AL109927.1 HOXA5 RP11-135M8__A.1 OR7L1P RP11-540B6.3 SPTSSA HOXB3 AC009286.1 UGT2B17 IFNL2
SYCP2L RGPD2 EYA2 TM4SF5 CLXN INSM1 DRC1 DLK1 SKA2 TMEM132E SULT1E1 HMGN1P33 RAD1P2 RP11-160C18.2 TSPAN8 UBE2J1 TRBV4-3 GUCA2A CLDN6 ZNF93 SIGLEC28P RP11-834C11.12 MARK3 DUSP5 MRPL50P1
RP11-341D18.6 ARSF INS KLF2P1 HMGN1P13 CCDC183 EEIG2 PLPPR4 RP1-138B7.6 TRAK2 BTG2 OR4G1P OTC NPS HOXB5 FGA DUTP4 RP11-83M16.3 RP1-154J13.2 TUBB8 ZHX1 AGR3 HERC2P10 AC000041.8 PPP1R15B
RP4-801G22.2 KNOP1 CH17-140K24.5 BCRP9 RNF186 BMS1P13 EIF3IP1 SYT4 GPR62 ROBO2 TJP3 HMGB3P13 OTOF UBA2 PFKFB4 MUC13 INHBE RBP4 SYK JAM2 SLC38A5 RIOK3 ZNF669 RP11-478B11.2 REM2
APOC3 RAB26 PIP5K1A RNASEH1P1 SLC6A5 TXNP4 CHRNB4 DPP3P2 HOXC6 CCDC6 CTD-2526A2.5 ABC12-47964100C23.1 RHOXF1P2 HOXA7 ARID3B LL22NC03-24A12.9 CYP26B1 MTMR2 HOXD1 OR4G3P RYBP GPC5 APOA1 TP53INP2 BRD2
CH17-260O16.1 CPT1B TPRX1P1 GABRQ TCAF1 SMIM22 BTNL3 CERKL HOXB2 GALP HIC2 KCNK16 RBM22P1 TLK2 SCML2 ARHGEF25 MIS12 RP11-366M4.19 MEP1A SVBP OR8G3 C7orf33 PCDHA12 AP003385.2 PRODH2
ARID3A COX11P1 ETFA CFAP144 RP11-501C14.7 EGR1 RP11-363G10.3 GPR15 GATA2 SERPINA4 MCL1 NLK EMX1 KIRREL2 ADAMDEC1 VN1R10P LMAN1L RSL24D1P5 PPEF1 AC114973.1 FGF4 RCOR2 MTMR6 SMARCA1 DMBT1
PRDM1 SINHCAF ODAD4 SUMO1P2 ICAM5 HOXB6 BNIP3P19 SYNGR4 AC254995.1 CYP26A1 PEG10 STAT4 RAD23B SH2D3C CDK5R1 CTD-2005D20.1 MTND3P23 AC005777.3 PAX7 BMS1P9 PACC1 RPL17P51 PPP2R5E AC005033.6 DOC2A
